HPAF-II
Homo sapiens, Enrichr library DepMap WG CRISPR Screens Sanger CellLines 2019

Set type: genes whose CRISPR knockout reduces the fitness of a cancer cell line
Resource: https://depmap.org/

Genes (296):
ACACA, ACAT1, ACLY, ACTR3, ADAR, ADGRG4, ANGPTL3, AP1S2, ARHGEF7, ARID2, ARL4A, ARPC3, BAZ1B, BCAT1, BDP1, BKGD, BMPR2, BORA, BPNT2, BRAP, BRD2, C19orf53, C9orf85, CAB39, CD47,
CDK2, CDK4, CDK6, CENATAC, CEP85, CHD8, CHKA, CHORDC1, CKS2, CNEP1R1, CNGA1, CNOT1, COXFA4, CRISP1, CSDE1, CSNK2A1, CTNNB1, CTPS1, CXCL11, CYB5R4, CYCS, CYFIP1, CYP4V2, DAP, DEFB125,
DEFB129, DLG5, DMRTC1, DNAJB6, DNAJC11, DNAJC9, DPAGT1, DROSHA, DSTN, DVL1, DYNLL1, E2F1, EAPP, EDC4, EDF1, EED, EFR3A, EIF1AY, EIF4G1, EIF4G2, EIF4H, ELOF1, ENSA, ENTPD7, ERCC6L,
ESRRA, F9, FASN, FDPS, FNBP4, FTH1, FTSJ3, FUBP1, FZD5, G3BP2, GCNT3, GFPT1, GMNN, GNAQ, GON4L, GPR61, GRK2, GSK3B, GTF2H2, GTF2IRD2B, H2BC18, H2BC5, H3-3B, H4C11, HEATR3,
HGS, HIRA, HNF1A, HNRNPM, HPR, HSP90B1, HSPE1-MOB4, HYOU1, IFNA21, IFNL2, IL18, IL3, ILRUN, ING3, INTS10, INTS12, INTS5, ISCA1, JUNB, KDELR3, KDM5C, KGD4, KIF20A, KLF3, KLF5,
KMT2D, KRAS, KRT86, KRTAP4-5, KRTAP5-8, KRTAP9-6, LCE2B, LCOR, LRP5, LSM10, LSM14A, LYRM7, MAGEB6, MALL, MBD3L3, MCMDC2, MED12, MED19, MED26, MED29, MESD, METAP1, METTL17, METTL18, MIB1,
MRGBP, MSMO1, MST1, MVD, NASP, NCKAP1, NDE1, NDUFA5, NDUFB7, NDUFS5, NDUFV2, NEK7, NFYB, NME2, NMT1, NOTCH2NLA, NRAS, NRBF2, NSMCE2, NSMCE4A, OCIAD1, OGDH, PAF1, PALS2, PAXBP1,
PCDHB14, PDAP1, PDCL2, PHGR1, PIH1D2, PNISR, POLR1E, POLR2M, POTEF, PPIL1, PPP1R3A, PPP3CB, PRP4K, PSMC5, PSMD8, PSMG1, PSMG2, PTP4A1, QRSL1, RAB6A, RAB7A, RBM26, RBM28, RNF145, RNF4,
RPAIN, RPGRIP1L, RRAGA, RRAGC, RTRAF, S100G, SART1, SASS6, SCAF11, SCAP, SCGB1C1, SEC61B, SERP1, SGO2, SKA3, SKIL, SLC12A7, SLC25A26, SLC35A3, SLC39A10, SLC4A7, SLC7A1, SLF1, SMARCA4, SNAP23,
SNRNP48, SNRPC, SPINT2, SRSF6, STIL, SUCLA2, SUPT4H1, SURF6, SVBP, TAF1D, TAS2R46, TCEAL7, TCERG1, TCF7L2, TFAP4, TOMM7, TRIM28, TTC7A, TTF1, TUT7, TYMS, UAP1, UBA5, UBE2D2, UBE2H,
UFC1, UMPS, UPK3BL1, UQCRB, URM1, USP12, USP17L10, USP36, USP8, UXS1, VAMP4, VCX, VCX2, VPS37A, VPS4B, VTI1B, WAC, WAPL, WASF2, WASL, WDR26, WLS, WNK1, WNK3, WNT7B,
XAGE3, XPO6, YEATS4, YPEL5, YTHDF2, YWHAZ, ZC3H3, ZCWPW2, ZMAT5, ZNF143, ZNF148, ZNF213, ZNF429, ZNF486, ZNF574, ZNF658, ZNF662, ZNF689, ZNF85, ZRSR2, ZZZ3
